Organism: Homo sapiens
Source: ChEA3 tissue library, cervix
Content: genes co-expressed with the factor in samples of this tissue

Co-expressed genes (300):
SERPINB12 CRCT1 BPIFB2 IGHV3-64 KRT24 SLC10A6 IGLV7-46 IGLV10-54 RHCG IGHV1-69 TGM1 A2ML1 CYP4X1 APLNR RP11-34P13.16 PIGR HSPA7 BHLHE22 SERPINB13 LCN2 DSC2 IGHV3-35 DSG3 BASP1P1 SPRR2C
CERS3 SFRP2 EDN2 SLC6A1 IGHV1-3 AC136616.2 PADI3 KRT16 MUC5AC ARSH CLCA2 DMRTA2 MOGAT2 ZBTB7C TMPRSS11A SERPINB4 SERPINA3 ADAD1P2 SPRR2A PRSS22 PGLYRP3 C2CD4B TRH TDRD5 ZNF750
IGHV3OR15-7 RP11-569G9.7 SERPINB3 PLA2G4F BUB1B-PAK6 ALOX12B CDCA4P2 NEXMIF ATP13A4 LY6D SPRR1A LSP1 KRT6B MUC6 WFDC2 IGHV3-66 IGLV1-36 IGHV5-51 TP73 TPSD1 GRHL3 IGKV2-28 ADH7 IGLV4-69 TTC22
TMPRSS2 IGHV3-22 TMPRSS11E SUSD4 RP11-427P5.2 PKP1 CYP4Z1 S100A9 SPRR1B FGFR3 CTD-2193P3.1 SLC26A9 CNFN TRAJ3 CRYBG2 FUT3 PCDH19 IGHV1-24 GRHL1 GJB1 RP11-428I12.1 CTSG RP11-521A24.1 AC005794.1 NECTIN4
KRT6C VWA1 ST14 AC022819.1 TNFRSF4 MAP3K6 GIMAP1-GIMAP5 SPRR2E IGLV2-23 KRT33A TFCP2L1 LPA SLC25A47P1 LLNLF-173C4.2 IL36A H4C13 RP11-548K12.8 IGHJ3 CCR8 SH3TC1 SPRR3 TRAJ7 PCP4L1 RP11-3B7.7 SDR9C7
ZFHX3 BPIFB1 TMPRSS4 ALPK3 RP11-486B10.4 CBY2 MYO3A IGSF21 SPRR2F GAPDHP54 H4C6 SLC28A3 ARHGAP27 RP1-37N7.6 TRAV6 SGPP2 SCNN1B FNDC1 IGHG4 SDC1 TRBV24-1 MUC21 DOC2B STAB1 TEDDM2P
PPP2R2DP1 HEYL ZNF185 PGLYRP4 IGHV3-75 KRT13 NEURL1B AC018755.18 ADAMTS14 ARHGEF10L IGLV7-43 IGHV1-14 PER3 LTF NANOGP2 CASZ1 LTB SPNS2 AQP7P4 MMP11 PER1 TRAV23DV6 NECTIN1 TRAJ33 PDZK1IP1
IGHV3OR16-8 PLVAP COL9A2 PADI1 KPRP FOXE1 E2F4P1 LLNLF-176F2.1 ADAMTS2 TMPRSS11D IGLV9-49 RP11-293F5.8 SLC5A8 SOWAHB ARHGEF19 CLDN4 DCAF12L1 RAPGEF5 XIRP1 DUOX1 GGT5 IFFO2 LAD1 PLEKHG5 PLEKHM1
H3C11 NOTCH3 RP11-231N9.1 IGHV4-28 IGHV3-63 TIAM1 IGKV1D-43 IGHJ2P GFRA2 DSC3 DTX2 SOX21 MAB21L4 KRT15 DDX39BP1 IGKV3-15 RP11-747H7.1 GBP6 VWF IGLJ2 TRBV7-8 TRBV9 VENTXP3 COL18A1 PRSS8
PKP3 IGHV3-72 PLCH2 FDPSP7 EPHA2 DTX2P1 OR7E149P ROBO4 TOLLIP IGKV4-1 CD82 RP5-1050K3.3 VANGL2 FCGBP TRAJ19 NWD2 LYPD2 RPL38P4 SDCBP2 SPINT1 TRAJ10 ANKK1 IGHA2 ABCA12 PPL
OVOL1 BICDL2 SCGB3A1 TNFRSF14 POF1B TAMALIN IGHV3-71 ELOA3P RP11-43D4.2 ARHGAP32 NRSN1 TRAV2 ESAM AMN ESPN TRBV6-2 KLK12 AC104650.1 EPS8L1 IGDCC4 RP11-466P24.5 IGHV3-38 PPEF2 ABO DISP3
IGLV5-45 IGKV1D-27 IGHV3-15 ACAN PLA2G4E IGLV2-18 KRTAP10-1 PLLP SLC34A2 PDLIM4 SLCO6A1 MRPS17P5 RASD1 RIPK4 SIT1 EVPL HNRNPA1P29 SUN2 AKR1E2 ACVRL1 WDR49 NOTCH1 RP11-689E3.2 RP11-400G3.5 RP4-654C18.1

Transcription factor: SALL3 (spalt like transcription factor 3)
